Gene list: FERMT1
Species: Homo sapiens
Database: Harmonizome dataset Pathway Commons Protein-Protein Interactions
Description: fermitin family member 1. This gene encodes a member of the fermitin family, and contains a FERM domain and a pleckstrin homology domain. The encoded protein is involved in integrin signaling and linkage of the actin cytoskeleton to the extracellular matrix. Mutations in this gene have been linked to Kindler syndrome. [provided by RefSeq, Dec 2009] (NCBI Entrez Gene Database, 55612)
Link: http://www.ncbi.nlm.nih.gov/gene/55612
Set type: interacting protein
Association: protein-protein associations from low-throughput or high-throughput protein-protein interaction data
Measurement: association by data aggregation

Genes (1092):
DNAJC13, LRRC47, NUP107, ATP6V1H, AURKB, PRKAR2A, RAVER1, COPA, TAP1, TRAPPC4, EPS8L2, NCAPD2, GOPC, XPOT, POLR2A, DDX41, PAXIP1, SNRPD3, SPTBN1, EIF3B, ANAPC7, INTS8, STAG2, CTNNA1, ZNF326,
TSC1, LAMP1, GOLGB1, NAPA, TBC1D9B, EIF4G2, MSH6, AGK, CDIPT, RPL31, CDKN2AIP, VPS33A, RAB7A, SNRPE, NR2C2, MLH1, HNRNPH1, RXRB, HSP90AA1, OSBPL3, DMAP1, SCYL2, EXOC8, NKIRAS2, VPS33B,
PTPN1, CUL1, RING1, BLOC1S1, GOLPH3L, RPL3, KNL1, ARCN1, NR2F6, THOC2, IK, WASHC5, CARD10, XPO7, GTF3C5, SMARCD1, RAB3GAP2, LAMTOR3, MOB1B, PLRG1, ANAPC2, GCN1, KPNA2, PRPF6, NFKB2,
STAT5A, RFX5, PSMC5, SEC23B, SH2D3A, FAF1, LANCL1, WLS, PDLIM7, STX3, SRSF4, SCARB2, SYNJ2BP, DIAPH1, PARVB, NF1, ERLIN2, VPS51, LRWD1, TJP2, ARID1A, CNOT1, BRD8, HSPD1, AFG2B,
BRIX1, SKP1, OSBP, POLR2E, RSU1, TRAP1, HAX1, KIF4A, COG4, BCAS2, DIAPH3, CTSA, TBC1D15, PDCD4, KNTC1, EXPH5, U2AF2, SMC1A, DDX39B, MAD1L1, RAB1A, HNRNPC, ARL8B, CDK1, EIF5B,
SREK1, ELP1, XRN2, MOSPD2, TNFAIP8, TUBB1, RUFY1, GOSR1, CPSF2, ANLN, SEL1L, EIF2B4, PPP1CA, SCAMP3, AURKA, ARFGEF2, TUBA4A, GAPVD1, SRP19, BCLAF1, HSPA12A, PHGDH, TAF5L, BAZ1A, PSMC3,
CPSF3, AP3B1, OSBPL8, DTYMK, DNAJA1, VAPA, TUFM, PCBP2, CDC5L, AQR, NSF, TPX2, FIP1L1, PACSIN2, PTK2, TRIM28, PLEK2, EXOC5, VTA1, BRD2, SUGT1, SH3GLB2, CHERP, ATM, NEK9,
CCT4, NCAPH, METTL13, CHD1L, MELK, NCAPG, RBM4, DCTN1, COPB1, HAUS3, CCT3, ARL2, PSMD2, NUCLEOLIN, ROCK1, PRPF8, ABR, PICALM, IPO5, STAT1, SF3B2, PAK1, ERAL1, HNRNPA2B1, TTK,
GPS2, CDC23, CTNND1, SH3BP1, KPNA1, CUX1, ORC2, RIC8A, BABAM1, VPS26A, TAGLN2, FHOD1, NAGLU, FGD4, KTI12, PPP2R2A, ADNP, GRTP1, STXBP2, EIF3E, DDX6, BLOC1S2, CHMP6, SRP54, DHX9,
UNC93B1, PPM1B, SRSF2, PUF60, TTI1, BNIP1, HNRNPA1, SH3GL2, PMF1, EIF4A1, EPPK1, WDR18, NAT10, GDI2, WDFY1, EXOC3, IPO7, ATP6V1C2, MAPK1, RIOK1, ARHGAP8, HNRNPD, RPS6KA1, LAS1L, MYOF,
NEDD1, RNF130, RFC3, UBE2M, HSPA8, DYNLRB1, SMARCC1, SMN2, HDAC1, ECSIT, DDX47, SMCHD1, DDX5, MTOR, SYK, SNRNP200, ARAP1, ELF2, SEPTIN9, VAPB, PTPN9, MRE11, PUM1, AFG2A, ACTR1A,
SHD, MORF4L2, FIG4, CSTF3, PABPC1, STK39, DNM1L, DDX19B, CDC42, MAP2K2, MAGEE2, RFC4, SEPTIN11, HNRNPM, SCFD2, PSTPIP2, INTS6, YIF1A, CPSF4, TRMT1L, HNRNPA3, ARL6IP1, SHOC2, RBM15, SRSF1,
RHEB, CAND1, SRSF3, ACTR2, LRRC40, TBC1D17, KIF27, BRD7, BUB1, YY1, COG3, PLEC, SNX4, PRPF3, U2SURP, ARF5, RAP1A, DYNC1I2, CTTN, CDC42BPB, SRPK1, RPS3, MORF4L1, AP3M1, WIZ,
CDC27, PCYOX1, APPL2, SCRIB, SCAMP1, SMARCAD1, STOML2, POLE, PCBP1, ABI1, CHD8, USP9X, SELENBP1, VPS28, YEATS4, DHX8, TM9SF1, RALY, RPL13, PDZD8, TBC1D4, ERBIN, TMED1, KMT2D, SNRPA1,
SNF8, RPL8, RHOT1, GTF2I, EIF2S3, SPC25, STX4, SYNCRIP, EIF3L, EHD1, SF3B3, SEC31B, NAPG, PCF11, DDX39A, TAF15, ARHGAP17, HUWE1, NF2, MAPK8, TIAL1, DYNC1H1, MYO6, PRPF40A, RAB20,
ZC3HC1, KPNB1, RFX1, JAK1, DCTN2, TUBA3E, HNRNPA0, XRCC6, MYH9, SQSTM1, CLASP1, KIFBP, SETX, TBC1D1, PIK3R4, SEPTIN10, DDX21, UBL4A, PPM1D, RAD18, ARHGEF1, HELLS, SF3A2, CDK3, YWHAE,
SEC24C, GTPBP4, USP24, MSH2, LEMD3, AP3S1, STX12, SMAD4, ATP6V0C, SEPTIN8, LRBA, CASK, ZBTB7C, PRPF19, ARHGAP18, ARFGEF1, TUBG1, EPB41L2, IRF9, ACSF2, AP2B1, SNX13, RBM45, DOCK5, ILF3,
RBM7, FASN, AHNAK, MAP2K7, REPS1, CCT8, RAB1B, RHOT2, TBL1XR1, SEH1L, TRUB1, EIF4A2, GPRC5A, RTCB, OLA1, NIBAN2, COPZ1, RPS14, UNC45A, RPL22, G3BP2, STAM, NRAS, BUB1B, MYBBP1A,
TNFAIP2, HGS, SNX15, POLR3D, PKN2, GTF3C2, RALB, CNOT12, TUBB4B, MAP2K4, LRRC1, SNX7, NUP37, TRAPPC3, EIF2S2, ARL5A, GNAS, NELFCD, AP1B1, CDC42SE2, HBS1L, IST1, LSG1, SNRPB2, USP39,
ARFIP1, CHD4, AP1S1, RPS6KA3, POLR3E, STX18, RAB25, RAP2B, PPP2R1B, GTF3C3, HOOK2, TTC19, PLEKHF2, NFIC, CLP1, SNX6, EXOC7, PSEN1, EPB41L5, EWSR1, TUBGCP2, CNOT10, ACIN1, TBC1D10B, GBF1,
UPF2, MED16, ERCC1, SPEN, CLPB, EIF3G, RPL23A, SNRNP70, BZW2, RUVBL1, RBBP5, IPO9, FANCD2, ATG3, VPS11, TLN1, EIF3H, TMPO, CSNK1D, PRKAA1, SEC23A, MYO15B, MAP7, RBM10, THRAP3,
DDX19A, PTBP1, EPHB2, GTF3C4, WAPL, RPS25, CDC42BPG, PNN, SMARCA5, TSG101, RBBP7, VPS18, MAD2L1, RAB9A, INTS13, CPSF7, RFC5, THAP1, SUPT16H, SNX8, KIF21A, GNA14, CSNK2A2, GSPT1, MED12L,
PAK4, IQGAP1, MPP2, KIF11, CLN5, SNX12, EXOC6, KLC2, BLM, SH3GLB1, NACC1, VPS16, HIC2, INTS3, UMPS, RIF1, RBX1, LYN, ERGIC2, STXBP3, FLII, NUDT21, GNA11, RALA, SYMPK,
GOSR2, STARD7, PLA2G4A, RBM39, TELO2, RHOF, RPL19, CAB39, ROCK2, CAPG, XPO4, USO1, ZFPL1, BIN1, CLCN7, PTBP2, PLK1, BRD4, BAIAP2, GEMIN6, EEFSEC, GM2A, TUBB, GOLIM4, OSBPL11,
PLEKHA1, SMAD2, ACAP2, DHX15, NRG1, RAB43, ARGLU1, COG5, ILK, HNRNPR, PCTP, RBM17, DEPDC7, POGZ, ANXA7, PSMC1, ELMO3, DDX3X, RAD50, RAE1, API5, TANC2, VRK1, CCT2, PTP4A1,
SSUH2, KIF5B, COPS5, GTF3C1, RNF17, RHOA, HNRNPF, VPS36, RPL12, EIF3I, EFTUD2, DYNC1LI2, UBA5, MATR3, ACTB, CPNE3, GATAD2A, MON2, HSPB1, ARAP3, PTBP3, GULP1, SRP72, CNOT3, ARFRP1,
RPL24, TRAPPC5, MAPK3, DGKQ, VPS35, CDK12, RANBP1, SUPV3L1, GNB3, NCSTN, DDX46, SF3B4, GOLPH3, EXOSC6, CCT7, TAOK3, PICK1, CWC15, DDX42, YBX3, EHD4, SRP68, MED12, MVB12A, PFKP,
CCT5, GEMIN4, GATAD2B, ERCC6L, SNAP29, SMARCE1, RAB18, SNAPIN, STX17, BZW1, MAPK13, NSUN5, NCOR1, MED4, LMO7, RACGAP1, SNRNP40, SEPTIN2, PDS5A, VIM, GSK3B, EHMT1, HSP90B1, SEC22B, VPS39,
MACF1, WASHC4, PSMD13, SMC2, MLKL, ANXA9, PGAM5, PRKDC, FNBP1L, RMND1, HAUS1, TNPO1, PCNT, ORC3, STAT3, USP48, HDLBP, ARAF, SRSF5, FANCI, CLTA, ATP6V1A, ARHGEF26, CPLX1, ANKFY1,
TWF1, UCHL5, SNRPD1, LENG9, RAB35, URGCP, CIB1, RAB2A, AKAP8, LAMP2, RAC1, WASH2P, MARK2, EIF4A3, ZWILCH, SNRPA, SMARCB1, PARP4, EGFR, RPS18, RPLP0, MDN1, TUBA1C, CDC73, GBA1,
TRRAP, CCNT1, RPS6KA5, ERBB3, HOOK1, ACTL6A, STK38, KDM1A, TXLNA, CHD3, COPG1, SCAF8, XPO6, SEC61B, PTPN6, RINT1, RRAS, NIPBL, ANXA6, DIDO1, SEC61A1, TNK1, ARL15, OXSR1, POLR1C,
NUDC, FUBP1, DPF2, WDFY3, RAB21, XPO5, DDX17, CSK, NPM1, GOLGA7, SMARCA2, SGK3, DDB1, DOP1B, HAUS7, PBRM1, TUBB3, ABCF3, BCAP31, LDLRAP1, SCAMP4, PSMD3, DUSP3, SNUPN, SENP3,
ZNF638, SNW1, MTA3, BID, PFKM, RAD21, WDR5, PPFIA1, COPE, HIP1R, SCYL1, MAGED2, SEC61G, PRKAB1, HTT, SEC31A, CDK5, VPS52, HSP90AB1, SF3A1, CCT6A, SNAP23, DOCK2, RBMX, RRAS2,
SRSF6, GMPS, PABPN1, CALR, SEPTIN7, NOLC1, AP2A1, MTA2, WDR33, CAPZA1, ABCF1, U2AF1, PSMC6, VPS45, ADRM1, COPS6, NCOR2, HTATSF1, PARP1, ARHGEF2, SF3A3, ARF6, ANXA11, PITPNA, RCOR1,
SNX2, DOCK1, EXOC4, SCAMP2, RIN1, CALM1, PELP1, SLC30A9, PSMD1, FUS, RPS6KA4, DYNC1LI1, SMARCC2, KLC1, UBE2S, NONO, RPL4, EXOSC10, SHROOM3, AP3D1, PURA, PUM2, RANBP2, HLA-B, GALC,
SNX14, MAPKAPK2, SACM1L, PHLDA3, ATP6V1D, CISD2, ELAVL1, TAF9, PPP2R1A, CKAP5, EIF2S1, CLINT1, TUBGCP4, ATP6V1E1, DYNLL1, PARVA, SFI1, NUP93, PSMC2, SNX9, HLTF, FGD3, STK24, DOCK8, SNX1,
SRRM2, CHP1, STX7, CCNB1, CLASP2, TARDBP, DSP, SIGMAR1, EBNA1BP2, LMNA, RBM14, PELO, POLD1, RNF2, ERGIC1, NAAA, PSAP, STAB1, CDC20, SNX17, SNX5, TPR, RHOG, RBBP4, PTK2B,
NUP155, PKP3, SMC3, USP10, SFT2D2, PHLDA2, UBE2N, HSPA5, GADD45GIP1, EEF1A1, PLIN3, GNAQ, GTPBP1, CPSF1, RAP1GDS1, ILF2, RNF32-DT, PSMD11, EPB41L3, MAP2K3, VPS25, THOC1, PSMC4, NDC80, ETV6,
PRCC, FEN1, SPTAN1, TRIM21, ANAPC1, COPB2, PPT1, AP2M1, COPS3, NELFB, SNTB2, RABL2A, DDX1, YKT6, SRSF7, STEAP3, ZW10, RPS19, MCM2, SHC1, CDK9, RPS6KB2, BLOC1S4, CDK11A, VPS29,
PWP1, HDAC2, ATRX, TAOK1, GSDME, NUP153, SRRM1, DTNBP1, VAMP3, TLN2, TRIP13, BCL7C, SMC4, HIP1, SIN3A, NEU1, SND1, USE1, STAT5B, CSE1L, PRP4K, ARHGEF10L, HNRNPK, SNX27, MAPK14,
PDCD6IP, BTAF1, ARHGAP1, EDC4, ATR, ITPK1, STAT6, EIF2D, SFPQ, AP2A2, HIRA, COPG2, NBN, YLPM1, PITPNM1, TUBGCP3, UBN1, INTS12, LUC7L2, RANGAP1, HSPA6, RPL36, ETF1, GOLT1B, PDS5B,
FYTTD1, RPL7A, SUMO1, VAC14, ATP6V1B2, VASP, PRKAG1, RFC2, SNX3, RPS13, APBB1IP, INTS1, VPS37B, NR2F2, ARF4, RAB5B, NEK6, YTHDC2, TGFBRAP1, WRNIP1, SDF4, MTREX, BUB3, HNRNPAB, RB1,
RUVBL2, STAG1, KHDRBS1, TCP1, UPF1, LIMS1, ECT2, RAB8A, TAF12, TAP2, MVP, MBD3, NUF2, KANSL1, EXOC2, RAB13, SART1, CDC16, RAB5A, KIF2C, CHD7, KLC4, ENAH, SRSF11, STX5,
PIK3R1, MAP1S, HNRNPU, SNAPC4, SF3B1, TMOD3, GAPDH, UBE2Q1, TRIP12, PSMD12, DDX23, DNM2, TOX4, LIN7C, CHEK1, EXOC1, DRG1
